Set: LINC00354
Species: Homo sapiens
Database: Enrichr library lncHUB lncRNA Co-Expression
Set type: genes whose expression correlates most with the named gene across public RNA-seq samples
Resource: https://amp.pharm.mssm.edu/lnchub/

Genes (100):
- ABCB5 (ATP binding cassette subfamily B member 5)
- ABR (ABR activator of RhoGEF and GTPase)
- ACCSL (1-aminocyclopropane-1-carboxylate synthase homolog (inactive) like)
- ADCK1 (aarF domain containing kinase 1)
- ALX1 (ALX homeobox 1)
- AMDHD2 (amidohydrolase domain containing 2)
- AP5B1 (adaptor related protein complex 5 subunit beta 1)
- ARMC9 (armadillo repeat containing 9)
- ART5 (ADP-ribosyltransferase 5)
- ASB11 (ankyrin repeat and SOCS box containing 11)
- C10orf90 (chromosome 10 open reading frame 90)
- C12orf76 (chromosome 12 open reading frame 76)
- C16orf96 (chromosome 16 open reading frame 96)
- CA14 (carbonic anhydrase 14)
- CABLES1 (Cdk5 and Abl enzyme substrate 1)
- CAPN3 (calpain 3)
- CCDC140 (CCDC140 long non-coding RNA)
- CHAC1 (ChaC glutathione specific gamma-glutamylcyclotransferase 1)
- CITED1 (Cbp/p300 interacting transactivator with ED-rich tail 1)
- CLCN7 (Cl-/H+ antiporter 7)
- CLN6 (CLN6 transmembrane ER protein)
- CRTAC1 (cartilage acidic protein 1)
- CTNS (cystinosin, lysosomal cystine transporter)
- CTSF (cathepsin F)
- EFCAB5 (EF-hand calcium binding domain 5)
- EFHD1 (EF-hand domain family member D1)
- ELFN1 (extracellular leucine rich repeat and fibronectin type III domain containing 1)
- EXOC3 (exocyst complex component 3)
- EXTL1 (exostosin like glycosyltransferase 1)
- FAHD2B (fumarylacetoacetate hydrolase domain containing 2B)
- FAM53B (family with sequence similarity 53 member B)
- FLYWCH1 (FLYWCH-type zinc finger 1)
- FNDC10 (fibronectin type III domain containing 10)
- FZD9 (frizzled class receptor 9)
- GAPDHS (glyceraldehyde-3-phosphate dehydrogenase, spermatogenic)
- GLMP (glycosylated lysosomal membrane protein)
- GMPR (guanosine monophosphate reductase)
- GPR143 (G protein-coupled receptor 143)
- GPR161 (G protein-coupled receptor 161)
- GYS1 (glycogen synthase 1)
- HACL2 (2-hydroxyacyl-CoA lyase 2)
- HDAC5 (histone deacetylase 5)
- HSD17B14 (hydroxysteroid 17-beta dehydrogenase 14)
- HSPB2 (heat shock protein family B (small) member 2)
- HSPB2-C11orf52 (HSPB2-C11orf52 readthrough (NMD candidate))
- IRF4 (interferon regulatory factor 4)
- ITPKB (inositol-trisphosphate 3-kinase B)
- KCNAB2 (potassium voltage-gated channel subfamily A regulatory beta subunit 2)
- KCNG2 (potassium voltage-gated channel modifier subfamily G member 2)
- KIF17 (kinesin family member 17)
- KLHL30 (kelch like family member 30)
- LGI3 (leucine rich repeat LGI family member 3)
- LNP1 (leukemia NUP98 fusion partner 1)
- LRMDA (leucine rich melanocyte differentiation associated)
- LRRC39 (leucine rich repeat containing 39)
- LRRN4CL (LRRN4 C-terminal like)
- MGAT5B (alpha-1,6-mannosylglycoprotein 6-beta-N-acetylglucosaminyltransferase B)
- MITF (melanocyte inducing transcription factor)
- MLANA (melan-A)
- MRPL44 (mitochondrial ribosomal protein L44)
- NARF (nuclear prelamin A recognition factor)
- NFKBIL1 (NFKB inhibitor like 1)
- OCA2 (OCA2 melanosomal transmembrane protein)
- P2RX7 (purinergic receptor P2X 7)
- PARVB (parvin beta)
- PAX3 (paired box 3)
- PIN4 (peptidylprolyl cis/trans isomerase, NIMA-interacting 4)
- PIP4K2A (phosphatidylinositol-5-phosphate 4-kinase type 2 alpha)
- PIR (pirin)
- PKNOX2 (PBX/knotted 1 homeobox 2)
- PNMA3 (PNMA family member 3)
- PNMA6A (PNMA family member 6A)
- PPT2 (palmitoyl-protein thioesterase 2)
- R3HCC1L (R3H domain and coiled-coil containing 1 like)
- RAB38 (RAB38, member RAS oncogene family)
- RASGRP3 (RAS guanyl releasing protein 3)
- RENBP (renin binding protein)
- RGS12 (regulator of G protein signaling 12)
- RGS20 (regulator of G protein signaling 20)
- RTTN (rotatin)
- SLC3A2 (solute carrier family 3 member 2)
- SLC6A17 (solute carrier family 6 member 17)
- SLC7A4 (solute carrier family 7 member 4)
- SLC7A8 (solute carrier family 7 member 8)
- SNX8 (sorting nexin 8)
- SOX1 (SRY-box transcription factor 1)
- SOX10 (SRY-box transcription factor 10)
- SOX6 (SRY-box transcription factor 6)
- SPACA1 (sperm acrosome associated 1)
- ST3GAL4 (ST3 beta-galactoside alpha-2,3-sialyltransferase 4)
- ST6GALNAC2 (ST6 N-acetylgalactosaminide alpha-2,6-sialyltransferase 2)
- TBC1D16 (TBC1 domain family member 16)
- TECPR2 (tectonin beta-propeller repeat containing 2)
- TFAP2A (transcription factor AP-2 alpha)
- TMEM200C (transmembrane protein 200C)
- TRPM1 (transient receptor potential cation channel subfamily M member 1)
- TSPAN10 (tetraspanin 10)
- TYRO3 (TYRO3 protein tyrosine kinase)
- TYRP1 (tyrosinase related protein 1)
- WDR81 (WD repeat domain 81)
